Set: GOMF_PHOSPHOLIPASE_INHIBITOR_ACTIVITY
Species: Mus musculus
Database: MSigDB 2026.2.Mm, GO molecular function
Description: phospholipase inhibitor activity
Exact source: GO:0004859

Members (9):
- Angptl3 (angiopoietin-like 3)
- Anxa1 (annexin A1)
- Anxa2 (annexin A2)
- Anxa3 (annexin A3)
- Anxa8 (annexin A8)
- Apoc1 (apolipoprotein C-I)
- Pinlyp (phospholipase A2 inhibitor and LY6/PLAUR domain containing)
- Ppt1 (palmitoyl-protein thioesterase 1)
- Snap91 (synaptosomal-associated protein 91)
